GO term: endoplasmic reticulum-organelle membrane tether activity
Species: Homo sapiens
Database: Gene Ontology annotations
Description: The binding activity of a molecule that brings together two membranes, either via membrane lipid binding or by interacting with a membrane protein, to establish or maintain membrane contact sites and mediate organelle exchange and communication.
Identifier: GO:0170009
Parent terms: is a membrane-membrane adaptor activity
Child terms with annotated genes: mitochondrion-endoplasmic reticulum membrane tether activity (2); endoplasmic reticulum-autophagosome adaptor activity (4); endoplasmic reticulum-endosome tether activity (3)
Aspect: molecular function
Evidence codes: IDA direct assay

Genes annotated directly (1):
- PDZD8 (PDZ domain containing 8): enables, IDA PMID:40839735; IDA PMID:41512824

Further genes annotated to more specific terms (7):
- RETREG3 (reticulophagy regulator family member 3)
- SELENON (selenoprotein N)
- RETREG2 (reticulophagy regulator family member 2)
- BNIP3 (BCL2 interacting protein 3)
- VAPA (VAMP associated protein A)
- ZFYVE27 (zinc finger FYVE-type containing 27)
- RETREG1 (reticulophagy regulator 1)
